Phenotype: oviduct atrophy
Species: Mus musculus
Database: Mouse Genome Informatics, Mammalian Phenotype annotations of single-gene genotypes
Description: acquired diminution of the size of the oviduct associated with wasting as from death and reabsorption of cells, diminished cellular proliferation, decreased cellular volume, pressure, ischemia, malnutrition, reduced function or malfunction, or hormonal changes
Identifier: MP:0009064
Synonyms: atrophic fallopian tubes; atrophic oviduct; fallopian tube atrophy; salpinges atrophy; salpinx atrophy; salpinx uterina atrophy
Parent terms: is a small oviduct

Genes whose perturbation gives this phenotype (1):
- Safb (scaffold attachment factor B): Safb<tm1So>/Safb<tm1So> PMID:15798188
